Set: PAK1
Species: Homo sapiens
Database: Enrichr library KEA 2015
Set type: substrates of a kinase
Resource: http://amp.pharm.mssm.edu/Enrichr

Genes (48):
ADRB2, AJUBA, ARHGDIA, ARHGEF2, ARPC1B, AURKA, BAD, BRAF, CASP1, CTBP1, CTTN, DYNLL1, ELF3, ESR1, FLNA, FOXL2, FOXO1, FXR1, GIT1, GNAZ, H3C1, ILK, ITGB3BP, KIF2C, LIMK1,
MAP2K1, MAP3K1, MYL9, MYLK, NET1, NF2, PA2G4, PAK1, PCBP1, PGAM1, PGM1, PLK1, PPP1R12A, PPP1R14A, PXN, RAF1, SNAI1, SPEN, STAT5A, STMN1, SYN1, TBCB, VIM
